androstenedione
Homo sapiens, DSigDB

Evidence: Therapeutic Target Database

Agonist (4):
HSD3B1, AKR1C3, HSD17B1, HSD3B2

Inhibitor (3):
AKR1C3, CYP19A1, HSD17B1
